# sulfide:quinone oxidoreductase activity

Organism: Xenopus laevis
Source: Gene Ontology annotations
Aspect: molecular function
Evidence codes: IEA electronic annotation

Catalysis of the reaction: H2S (hydrogen sulfide) + a quinone = S0 (sulfane sulfur) + a hydroquinone.

Genes annotated directly (2):
- sqor.S (sulfide quinone oxidoreductase S homeolog): enables, IEA
- sqor.L (sulfide quinone oxidoreductase L homeolog): enables, IEA

Identifier: GO:0070224
Synonyms: sulfide-quinone reductase activity; sulphide:quinone oxidoreductase activity
Parent terms: is a oxidoreductase activity, acting on a sulfur group of donors, quinone or similar compound as acceptor
